# BMX (BMX non-receptor tyrosine kinase)

Organism: Homo sapiens
Source: KEA3, PIPs library
Content: binding partners predicted by PIPs

Interacting proteins (61):
- ABL2 (ABL proto-oncogene 2, non-receptor tyrosine kinase)
- APC (APC regulator of Wnt signaling pathway)
- BLNK (B cell linker)
- BTK (Bruton tyrosine kinase)
- CBL (Cbl proto-oncogene)
- CGB3 (chorionic gonadotropin subunit beta 3)
- CREBBP (CREB binding lysine acetyltransferase)
- CRKL (CRK like proto-oncogene, adaptor protein)
- EGFR (epidermal growth factor receptor)
- EPHB1 (EPH receptor B1)
- FLT1 (fms related receptor tyrosine kinase 1)
- FRK (fyn related Src family tyrosine kinase)
- FSHB (follicle stimulating hormone subunit beta)
- FYN (FYN proto-oncogene, Src family tyrosine kinase)
- GRB10 (growth factor receptor bound protein 10)
- GRB2 (growth factor receptor bound protein 2)
- HCK (HCK proto-oncogene, Src family tyrosine kinase)
- INSL3 (insulin like 3)
- INSR (insulin receptor)
- ITK (IL2 inducible T cell kinase)
- JAK1 (Janus kinase 1)
- JAK2 (Janus kinase 2)
- KHDRBS1 (KH RNA binding domain containing, signal transduction associated 1)
- KIT (KIT proto-oncogene, receptor tyrosine kinase)
- KLK3 (kallikrein related peptidase 3)
- LCK (LCK proto-oncogene, Src family tyrosine kinase)
- LHB (luteinizing hormone subunit beta)
- LYN (LYN proto-oncogene, Src family tyrosine kinase)
- MAPK3 (mitogen-activated protein kinase 3)
- MATK (megakaryocyte-associated tyrosine kinase)
- MET (MET proto-oncogene, receptor tyrosine kinase)
- NMI (N-myc and STAT interactor)
- NOS2 (nitric oxide synthase 2)
- PDGFRA (platelet derived growth factor receptor alpha)
- PDGFRB (platelet derived growth factor receptor beta)
- PIK3R2 (phosphoinositide-3-kinase regulatory subunit 2)
- PTK2B (protein tyrosine kinase 2 beta)
- PTK6 (protein tyrosine kinase 6)
- PTPN2 (protein tyrosine phosphatase non-receptor type 2)
- PTPN6 (protein tyrosine phosphatase non-receptor type 6)
- RASA1 (RAS p21 protein activator 1)
- RASA3 (RAS p21 protein activator 3)
- RET (ret proto-oncogene)
- SH2B3 (SH2B adaptor protein 3)
- SH2D2A (SH2 domain containing 2A)
- SHB (SH2 domain containing adaptor protein B)
- SLA2 (Src like adaptor 2)
- SOCS1 (suppressor of cytokine signaling 1)
- SOCS3 (suppressor of cytokine signaling 3)
- SRC (SRC proto-oncogene, non-receptor tyrosine kinase)
- STAP1 (signal transducing adaptor family member 1)
- STAT1 (signal transducer and activator of transcription 1)
- STAT3 (signal transducer and activator of transcription 3)
- STAT5A (signal transducer and activator of transcription 5A)
- STAT5B (signal transducer and activator of transcription 5B)
- SYK (spleen associated tyrosine kinase)
- TEC (tec protein tyrosine kinase)
- TSHB (thyroid stimulating hormone subunit beta)
- VAV1 (vav guanine nucleotide exchange factor 1)
- VEGFD (vascular endothelial growth factor D)
- WAS (WASP actin nucleation promoting factor)
